# zinc ion sequestering activity

Organism: Arabidopsis thaliana
Source: Gene Ontology annotations
Aspect: molecular function
Evidence codes: IMP mutant phenotype

Binding to a zinc ion to prevent it from interacting with other partners or to inhibit its localization to the area of the cell or complex where it is active.

Genes annotated directly (2):
- ZAT (zinc transporter): enables, IMP PMID:23826687
- VHA-A3 (vacuolar proton ATPase A3): enables, IMP PMID:20133698

Identifier: GO:0140486
Parent terms: is a metal ion sequestering activity
